posterior polymorphous corneal dystrophy 1
Xenopus tropicalis, Alliance of Genome Resources disease annotations

A posterior polymorphous corneal dystrophy that has material basis in autosomal dominant inheritance of mutation in the OVOL2 gene on chromosome 20p11.23.

Identifier: DOID:0110855
Synonyms: CHED1; corneal endothelial dystrophy 1; corneal endothelial dystrophy 1, autosomal dominant; hereditary polymorphous posterior corneal dystrophy; Maumenee corneal dystrophy; OVOL2-related condition
Parent terms: is a autosomal dominant disease; is a posterior polymorphous corneal dystrophy
Evidence codes: IEA electronic annotation

Associated genes (3):
- LOC105945182 (transcription factor Ovo-like 2): implicated via orthology, IEA based on OVOL2 (Hsa)
- ovol2 (ovo like zinc finger 2): implicated via orthology, IEA based on OVOL2 (Hsa)
- vsx1 (visual system homeobox 1): implicated via orthology, IEA based on VSX1 (Hsa)
